# NUP205

Organism: Homo sapiens
Source: Harmonizome dataset Pathway Commons Protein-Protein Interactions
Set type: interacting protein
Association: protein-protein associations from low-throughput or high-throughput protein-protein interaction data
Measurement: association by data aggregation

nucleoporin 205kDa.  (NCBI Entrez Gene Database, 23165)

Genes (1293):
AARS1, ABCD3, ABCE1, ABCF1, ABHD12, ACACA, ACAD11, ACADM, ACADS, ACAT1, ACIN1, ACLY, ACO2, ACOT13, ACOT8, ACSL1, ACSL3, ACSL4, ACSM3, ACTB, ACTBL2, ACTN1, ACTN3, ACTN4, ACTR2,
ACTR3, ADGRF5, ADRM1, AFDN, AFG3L2, AGFG1, AGK, AGO2, AGPAT5, AGPS, AHCTF1, AHNAK, AIFM1, AIMP2, AK2, AKAP8, AKAP8L, AKAP9, AKR1C1, ALB, ALDH18A1, ALDH1B1, ALDH3A2, ALDOA, ALG1,
ALPI, ALYREF, AMBRA1, ANAPC5, ANKFY1, ANKHD1, ANP32B, ANXA1, ANXA2, AP1G1, AP2A1, AP2A2, AP2B1, AP2M1, AP2S1, APMAP, APOBEC3C, APOE, APRT, AQR, ARAP1, ARCN1, ARF1, ARF5, ARF6,
ARFGEF1, ARFGEF2, ARHGEF1, ARL2, ARL8A, ARL8B, ARPC2, ARPC3, ARPC4, ASB2, ASNS, ASPH, ATAD3A, ATAD3B, ATG2A, ATG7, ATP1A1, ATP1B3, ATP2A2, ATP2B4, ATP5F1A, ATP5F1B, ATP5F1C, ATP5F1D, ATP5MF,
ATP5MG, ATP5MK, ATP5PB, ATP5PD, ATP5PF, ATP5PO, ATP6V1B2, ATR, ATXN10, ATXN2L, AUP1, AURKB, B3GNT1, BAG2, BAG6, BAX, BCAP31, BICD1, BLVRB, BMP2K, BOLA2, BRD8, BROX, BSG, BYSL,
BZW1, BZW2, C1QBP, C3, CACYBP, CAD, CALM1, CAND1, CANX, CAP1, CAPRIN1, CAPZA1, CAPZB, CBX3, CCAR1, CCDC106, CCDC124, CCDC47, CCDC85C, CCDC9, CCNB1, CCNB2, CCNC, CCT2, CCT3,
CCT4, CCT5, CCT6A, CCT7, CDC16, CDC40, CDC42EP1, CDC5L, CDIPT, CDK1, CDK19, CEBPZ, CELF2, CEPT1, CERS1, CFL1, CGN, CHCHD3, CHCHD6, CHD4, CHM, CHP1, CIP2A, CKAP4, CKAP5,
CLASP1, CLASP2, CLCC1, CLCF1, CLIC2, CLIC5, CLN3, CLN6, CLNS1A, CLPB, CLPP, CLPTM1, CLPX, CLTA, CLTB, CLTC, CNBP, CNN1, CNN2, CNOT1, COASY, COMT, COPA, COPB1, COPB2,
COPE, COPG2, CORO1B, CORO1C, COX15, COX17, COX4I1, COX5A, COX6C, COXFA4, CPNE1, CPSF1, CPSF2, CPSF3, CPSF6, CPSF7, CPT1A, CPT2, CRKL, CSE1L, CSNK1A1, CSNK1A1L, CSNK2A1, CSNK2B, CSTF1,
CTNNA1, CTNNB1, CTSD, CTSH, CTTN, CUL3, CWC15, CWC27, CYB5B, CYB5R3, CYC1, CYCS, CYP51A1, DAB2, DAD1, DARS1, DBN1, DDB1, DDOST, DDX1, DDX18, DDX20, DDX21, DDX39A, DDX3X,
DDX41, DDX42, DDX47, DDX50, DDX6, DHCR7, DHRS7, DHRS7B, DHX15, DHX16, DHX30, DHX33, DHX38, DHX9, DIAPH1, DIMT1, DLD, DLGAP4, DNAJA1, DNAJA2, DNAJA4, DNAJB1, DNAJB11, DNAJB12, DNAJC11,
DNAJC7, DNMT1, DNTTIP1, DOCK8, DPM1, DYNC1H1, DYNC1I2, DYNC1LI1, DYNC1LI2, DYNC2H1, E2F3, ECPAS, EDC4, EED, EEF1A1, EEF1A2, EEF1B2, EEF1E1, EEF1G, EEF2, EFTUD2, EIF2S1, EIF2S3, EIF3B, EIF3C,
EIF3F, EIF3H, EIF3I, EIF3K, EIF4A1, EIF4A3, EIF4E, EIF4H, EIF5, EIF5B, EIF6, ELAVL1, ELOB, ELOC, EMD, EMG1, ENO1, ENOX2, EPB41, EPB41L5, EPHX1, EPN1, EPRS1, EPS15, EPS15L1,
ERLIN1, ERLIN2, ERP44, ESD, ESR1, ESR2, ESYT1, ESYT2, FAF2, FAM120A, FAM162A, FAM186B, FANCD2, FANCI, FAR1, FARSB, FAU, FBXO6, FBXW4, FDFT1, FEN1, FERMT3, FIP1L1, FKBP4, FKBP8,
FLG, FLNA, FLNB, FLNC, FLOT1, FLOT2, FMR1, FN1, FOXK1, FOXK2, FSCN1, FTSJ3, FUS, G6PD, GALE, GALK1, GANAB, GAR1, GART, GATAD2A, GCDH, GCK, GCKR, GCN1, GDI2,
GDPD1, GEMIN2, GEMIN4, GEMIN5, GEMIN6, GEMIN7, GFAP, GID8, GIGYF1, GLRX3, GLUD1, GMPS, GNAI3, GNB1, GNB1L, GNB2, GNB3, GNL2, GNL3, GNPAT, GOLGA2, GOLGA3, GOLGA4, GOLGA7, GP1BB,
GPAM, GPAT4, GPD2, GSN, GSPT1, GSTK1, GSTO1, GSTP1, GTF3C1, GTF3C3, GTF3C4, GTF3C5, GTF3C6, GTPBP2, GTPBP4, H1-10, H1-2, H1-5, H2AC1, H2AZ2, H2BC11, H2BC12L, H4C6, HACD3, HADHA,
HADHB, HAX1, HBG1, HBZ, HCFC1, HCFC2, HDAC1, HEATR1, HEATR4, HECTD1, HELLS, HIGD1A, HIP1, HK2, HLA-C, HLTF, HM13, HMGA1, HMGB1, HMGB2, HNRNPA1, HNRNPC, HNRNPD, HNRNPDL, HNRNPF,
HNRNPH1, HNRNPH2, HNRNPH3, HNRNPK, HNRNPM, HNRNPU, HOXC10, HP1BP3, HR, HSD17B12, HSP90AA1, HSP90AB1, HSPA1B, HSPA4, HSPA4L, HSPA5, HSPA6, HSPA8, HSPA9, HSPBP1, HSPD1, HSPE1, HSPG2, HSPH1, HTATSF1,
HUWE1, HYOU1, IARS1, IDI1, IFIH1, IGF2BP3, IGF2R, ILF2, ILF3, ILK, IMMT, IMPA1, IMPDH2, INTS3, INTS5, INTS6, IPO4, IPO5, IPO7, IPO8, IQGAP1, IRAK1, IRS4, ITGA4, ITGA5,
ITGAV, ITGB1, ITSN2, KANK2, KARS1, KAT2A, KATNAL2, KDELR2, KDM1A, KHDRBS1, KIDINS220, KLHDC2, KPNA1, KPNA2, KPNA3, KPNA4, KPNA5, KPNB1, KRI1, KRT1, KRT10, KRT14, KRT18, KRT2, KRT31,
KRT5, KRT9, KRTCAP2, L3MBTL3, LAD1, LAGE3, LAMP1, LARP1, LARS1, LAS1L, LASP1, LBR, LCP1, LDHA, LDHB, LETM1, LGALS1, LGR4, LMAN1, LMAN2, LMBR1, LMNA, LMNB1, LONP1, LPCAT1,
LRBA, LRPPRC, LRRC1, LRRC59, LSM12, LUC7L, LYAR, LYPLA1, LYPLA2, LYPLAL1, LZTR1, M6PR, MACF1, MACROD1, MAD2L1, MAGED1, MAGED2, MAGOH, MAIP1, MAP4, MAPK1, MAPRE1, MARS1, MAT2A, MATR3,
MBD3, MCM2, MCM3, MCM4, MCM6, MDH2, MDN1, MED1, MED12, MED13, MED13L, MED14, MED15, MED16, MED17, MED20, MED23, MED24, MED25, MED26, MED27, MED29, MED4, MED8, MED9,
MGME1, MICOS13, MIDEAS, MIF, MLF2, MLLT11, MMS19, MOGS, MON2, MPP1, MRPL13, MRPL43, MRPL44, MRPL45, MRPS15, MRPS2, MRPS21, MRPS22, MRPS23, MRPS27, MRPS28, MRPS31, MRPS34, MRPS5, MRPS6,
MRPS9, MRTO4, MSH2, MSH6, MSI2, MSN, MTA1, MTA2, MTDH, MTHFD1L, MTHFD2, MTREX, MTX1, MYBBP1A, MYC, MYH10, MYH9, MYL12B, MYL4, MYL6, MYLK2, MYO18A, MYO1B, MYO1C, MYO3B,
MYO6, NAA15, NAA38, NACA, NAP1L1, NAPA, NAPG, NARS1, NAT10, NBPF8, NCAPG, NCBP1, NCBP2, NCLN, NCOA3, NDUFA13, NDUFA2, NDUFA5, NDUFA8, NDUFA9, NDUFAF3, NDUFAF4, NDUFS1, NDUFS2, NDUFS3,
NDUFS7, NDUFV2, NECAP2, NEK6, NEK7, NEK9, NHP2, NIPSNAP1, NLRX1, NOC2L, NOLC1, NOMO1, NOMO3, NONO, NOP56, NOP58, NOTCH3, NPEPPS, NPLOC4, NPM1, NRIP1, NSDHL, NUCLEOLIN, NUDC, NUDCD3,
NUDT21, NUMA1, NUP107, NUP133, NUP155, NUP160, NUP188, NUP210, NUP35, NUP43, NUP62, NUP85, NUP88, NUP93, NUP98, NXF1, OLA1, OSBPL8, OSGEP, PA2G4, PABPC1, PABPC1L, PABPC3, PABPC5, PAFAH1B2,
PAFAH1B3, PAICS, PARP1, PBRM1, PCBP1, PCBP2, PCLO, PCM1, PCNA, PCYOX1, PDAP1, PDCD10, PDCD5, PDCD6, PDHA1, PDHB, PDIA6, PDLIM5, PELO, PELP1, PES1, PFDN2, PFKL, PFKP, PFN1,
PGAM5, PGAP1, PGK1, PGRMC1, PGRMC2, PHAX, PHB1, PHB2, PHF5A, PHGDH, PHLDA3, PI4KA, PICALM, PIK3R4, PIKFYVE, PKM, PKP3, PLEC, PMM1, PMVK, PNKD, PNP, POLDIP2, POLG, POLR1C,
POLR2A, POLR2B, POLR2C, POLR2H, POM121, PPID, PPIH, PPP1CA, PPP1CB, PPP1CC, PPP2CA, PPP2CB, PPP2R1A, PPP2R1B, PPP2R5C, PPP2R5E, PPP6C, PPP6R3, PPT1, PRDX1, PRDX3, PRDX4, PRDX6, PREPL, PRKAR2A,
PRKCB, PRKDC, PRKRA, PRMT1, PRMT5, PROSER2, PRPF19, PRPF31, PRPF4, PRPF8, PRPH, PRPS2, PRRC2C, PSMA2, PSMA3, PSMA4, PSMA5, PSMA6, PSMA7, PSMB1, PSMB2, PSMB3, PSMB5, PSMB6, PSMC2,
PSMC5, PSMC6, PSMD1, PSMD11, PSMD12, PSMD13, PSMD2, PSMD3, PSMD6, PSMD9, PSME3, PSMG1, PSMG2, PTCD3, PTGES2, PTGES3, PTOV1, PTPN1, PTPN11, PTRH2, PUF60, PYCR2, QARS, QKI, RAB10,
RAB11A, RAB11B, RAB13, RAB14, RAB1B, RAB21, RAB2A, RAB35, RAB4A, RAB5B, RAB5C, RAB6A, RAB7A, RAB8A, RAC1, RACK1, RAD23A, RAD23B, RAE1, RAI14, RALY, RAN, RANBP1, RANBP2, RANBP9,
RAP1B, RAP2B, RAPGEF3, RARS1, RB1, RBBP4, RBBP7, RBM10, RBM12, RBM14, RBM25, RBM43, RBM47, RBM8A, RBMX, RBMXL2, RBSN, RCC1, RCC2, RCN2, RDH11, RDH13, RFC1, RFC3, RFT1,
RHBDD2, RHOT1, RHOT2, RIF1, RMDN3, RNF2, RNH1, RNPS1, RPA1, RPA2, RPF2, RPL10, RPL10A, RPL12, RPL13, RPL13A, RPL13AP3, RPL14, RPL15, RPL17, RPL18, RPL18A, RPL19, RPL21, RPL22,
RPL23, RPL23A, RPL24, RPL26, RPL27, RPL27A, RPL28, RPL29, RPL3, RPL31, RPL32, RPL35, RPL36, RPL36AL, RPL38, RPL3L, RPL4, RPL5, RPL6, RPL7, RPL7A, RPL8, RPLP0, RPLP1, RPLP2,
RPN1, RPN2, RPS10, RPS11, RPS13, RPS14, RPS15, RPS16, RPS18, RPS19, RPS2, RPS23, RPS24, RPS25, RPS26, RPS27, RPS27L, RPS28, RPS3, RPS3A, RPS4X, RPS4Y1, RPS6, RPS7, RPS8,
RPS9, RPSA, RRBP1, RRP12, RSU1, RTCB, RTN4, RTRAF, RUVBL1, RUVBL2, S100A11, S100A7, S100A8, SACM1L, SAR1A, SAR1B, SARS1, SART3, SCAMP3, SCAP, SCCPDH, SCD, SCFD1, SCN1A, SCO2,
SCRIB, SDF2L1, SDF4, SDHA, SEC22B, SEC23B, SEC24C, SEC31A, SEC61A1, SEC61A2, SEC61B, SEH1L, SEPTIN11, SEPTIN2, SEPTIN7, SEPTIN9, SERBP1, SET, SF1, SF3A1, SF3A3, SF3B1, SF3B3, SFMBT1, SFPQ,
SFXN1, SFXN4, SHOC2, SIGMAR1, SIN3A, SIPA1, SIPA1L2, SIRT7, SKP1, SLBP, SLC16A1, SLC16A3, SLC1A5, SLC25A1, SLC25A10, SLC25A11, SLC25A12, SLC25A13, SLC25A18, SLC25A19, SLC25A21, SLC25A22, SLC25A3, SLC25A33, SLC25A4,
SLC25A5, SLC25A6, SLC27A4, SLC2A1, SLC37A4, SLC39A7, SLC3A2, SLC7A5, SLC7A6, SLIRP, SMAP2, SMARCA1, SMARCA4, SMARCA5, SMARCC2, SMC1A, SMC3, SMC4, SMCHD1, SMN2, SMPD4, SMTN, SNAP23, SNAP29, SND1,
SNRNP70, SNRPA, SNRPA1, SNRPB, SNRPD1, SNRPD2, SNRPD3, SNRPE, SNRPF, SNRPG, SNU13, SNUPN, SP1, SPAG5, SPRR1B, SPTBN1, SPTLC1, SPTLC2, SRI, SRM, SRP14, SRP68, SRP72, SRPRB, SRRM1,
SRRT, SRSF1, SRSF11, SRSF2, SRSF3, SRSF4, SRSF5, SRSF6, SRSF7, SRSF9, SSB, SSBP1, SSR1, SSR3, SSR4, SSRP1, ST13, STAT1, STAT2, STAT3, STAT5B, STIP1, STOM, STOML2, STON2,
STRAP, STT3A, STT3B, STUB1, STX4, STXBP3, SUB1, SUCLA2, SUMO1, SUMO2, SUN2, SUPT5H, SV2A, SYNCRIP, SYNGAP1, SYNGR1, SYNJ2BP, TADA3, TAF15, TAGLN2, TALDO1, TARS1, TARS2, TBC1D15, TBCD,
TCERG1, TCF7L2, TCOF1, TCP1, TECR, TELO2, TEX10, TFAM, TFRC, TGM2, THOC2, THOC6, TIA1, TIMM10, TIMM13, TIMM23, TIMM50, TIMMDC1, TK1, TKT, TLN1, TM9SF2, TM9SF4, TMED10, TMED2,
TMED9, TMEM109, TMEM161A, TMEM205, TMEM33, TMPO, TMX1, TNPO1, TNPO2, TNPO3, TNS2, TNXB, TOGARAM1, TOMM22, TOMM70, TOP1, TOP2A, TOR1AIP1, TP53, TPM3, TPR, TRAFD1, TRAP1, TRAPPC3, TRIM23,
TRIM24, TRIM28, TRIP13, TRRAP, TTBK1, TTC1, TTC9C, TTI1, TTLL12, TUBA1A, TUBA1B, TUBA1C, TUBB, TUBB2A, TUBB2B, TUBB3, TUBB4A, TUBB4B, TUBB6, TUFM, TXN, TYMS, U2AF1, U2AF2, UBA52,
UBC, UBE2C, UBE2L3, UBE2M, UBE2N, UBE2NL, UBE2S, UBE3C, UBL5, UBR4, UFL1, UMPS, UNC45A, UPF3B, UQCRC1, UQCRC2, USP15, USP39, USP50, USP7, UTP18, VAC14, VAMP3, VAMP8, VAPA,
VASP, VAT1, VCAM1, VCL, VCP, VDAC1, VDAC2, VIM, VPS26A, VPS28, VPS35, WDR18, WDR36, WDR6, WDR62, WRN, WRNIP1, XPO1, XPO5, XPOT, XRCC5, XRCC6, XRN2, YARS1, YBX1,
YES1, YME1L1, YTHDF2, YWHAB, YWHAE, YWHAG, YWHAH, YWHAQ, YWHAZ, ZBED4, ZC3H11A, ZMPSTE24, ZNF148, ZNF300, ZNF326, ZNG1F, ZW10, ZYX

Link: http://www.ncbi.nlm.nih.gov/gene/23165
